Organism: Homo sapiens
Source: Harmonizome dataset GeneRIF Biological Term Annotations
Set type: biological term
Association: gene-biological term associations from literature-supported statements describing functions of genes
Measurement: association by literature curation

Genes (175):
ADAM17, ADH1B, AGER, AGR2, ALDH2, ALK, ANG, APC, AQP3, AR, AREG, ATRAID, AXIN1, BAG1, BCL2L12, BECN1, BIRC5, BMP6, BNIP3, BSG, BTC, CCR7, CD34, CD83, CDH13,
CDKN2A, CDKN2B, CEACAM1, CHEK2, CHUK, CLDN1, COL17A1, COPS5, CSMD1, CSTA, CTLA4, CTNNB1, CTNNBIP1, CXCL12, CXCR4, CYP1A2, CYP2C8, CYP2E1, CYP3A4, CYP3A5, DDR2, DKK3, DMRT1, DMRT3, DNMT3A,
DOCK8, DPP4, DSG2, DUSP1, EGFR, ENO2, ERCC2, ERG, ESR2, EZH2, FADD, FGFR1, FGFR3, FOS, FOXE1, FYN, GAL, GALNT3, GALR1, GPR87, GSTM1, GZMB, HBEGF, HIF1A, HIPK2,
HRAS, HSPA4, HSPB2, IGF2BP3, IL18, IL1A, IL2, IRF6, ITGA2B, ITGB1, ITGB6, KLF4, KRAS, KRT10, KRT18, KRT19, KRT7, KRTAP5-2, LAMC2, LRP6, MAD1L1, MAPK1, MAPK14, MAPK3, MARCKS,
MDM2, MIR133A1, MIR133A2, MIR143, MIR182, MIR218-1, MIR31, MMP1, MMP19, MMP2, MMP9, MST1R, MTOR, MUC16, MYC, NCAM1, NKX2-1, NOG, NOS2, NOTCH1, NRP1, OSMR, PARP1, PDCD4, PDPN,
PERP, PIK3CA, PIK3CB, PKM, PLAUR, PLCG1, POU5F1, PPARG, PTGS2, PTK2, RAP1GAP, RARRES2, RECK, REG1A, S100A8, S100A9, SDC1, SERPINB3, SERPINB5, SERPINE1, SIRT1, SMAD2, SMAD4, SMAD6, SMAD7,
SNAI2, SOST, SOX2, SPP1, SRC, STAT3, TAP2, TAPBP, TBXT, TGFA, TGFB1, TGM2, TIMELESS, TIMP1, TIMP2, TMPRSS2, TMPRSS4, TNC, TNFAIP3, TP53, TP63, TRAF6, VEGFA, VEGFC, VOPP1

Gene list: scc
